Factor: PKNOX1 (PBX/knotted 1 homeobox 1)
Species: Homo sapiens
Database: ChIP-Atlas target genes
Method: ChIP-seq peaks within 1 kb of the transcription start site, averaged over public experiments; at most 1,000 genes are listed

Genes ranked by mean peak score (1000):
CHD6, XAB2, ZSCAN32, ZNF174, ERCC2, AFG2B, GATM, ZSWIM1, WBP1L, JPT2, ETV5, PER2, RRBP1, RHPN1, TMEM218, RAB5C, PNKD, AAMP, ATG9A, ANKZF1, ZNF774, SAP30L, SPRYD3, FBH1, ANKRD16,
TRAF2, NR2C2, GRPEL1, ZNF724, CDR2, ZSWIM4, CHD8, NCOA2, MEAK7, TTBK2, ZNF654, CGGBP1, CCNL2, LMTK2, RFWD3, SCAI, RFX2, TOMM40L, YIF1A, USF3, INTS3, CHLSN, RSPH4A, RUVBL1, KCNAB2,
MTMR12, TOP2A, ITFG2, PROSER3, HSPB6, GLRX5, TMEM45A, CIT, PACSIN2, FAAP24, CEP89, KCTD9, CDCA2, TEPSIN, NDUFAF8, HGH1, EIF4A1, BBX, YJU2, ADRM1, MAFA, E4F1, ZFYVE21, XRCC3, TDP1,
EFCAB11, BBS12, CEP131, SFPQ, RPL18A, NF2, HNRNPAB, ANKRD54, OTUB2, PRRC2B, ACAP2, TRAFD1, LMAN2, SSBP2, PPIA, ORC2, TP53BP1, SFXN3, PDZD7, CCDC137, RPUSD3, SLC26A2, CENPA, ERI3, ZNF691,
TDRKH, ZNF493, HIBADH, ZC3H6, ZMYM5, IER5L, SFXN5, MED30, TRAPPC11, RWDD4, RBM4, FOXN3, CYB5A, NR3C2, TSACC, CCT3, ZCCHC14, PGAP2, PBX1, RGS9BP, ANKRD27, PCNX3, ERAP1, RUVBL2, GYS1,
RNF34, ACTR2, TCF3, FMNL3, DAPK3, LIX1L, ALKBH7, SARNP, ORMDL2, PDXP, FRMD5, CREB3L2, MTOR, PDE6D, COPS7B, RSBN1L, TUBB4B, RPN2, MROH8, ALKBH5, WBP1, BUB3, RBM27, PSKH1, CREB3L3,
HNRNPR, CYTH2, OSBPL2, MED7, ZNF281, PRDM7, RPL36AL, MGAT2, PRC1, ZNF564, ARL17B, ARL17A, ZNF776, SPC24, TAF7, HLTF, TMEM160, MEA1, KLHDC3, FRYL, DLGAP5, INTS4, NXT1, DIAPH3, HMGCS1,
DCUN1D4, TSPAN31, RPS11, NUFIP2, ATF7-NPFF, ATF7, TCERG1, KANSL1, KLF5, GATAD2B, TECR, DNAJB1, UGP2, DNAL4, ZMYM2, GPR108, AMD1, RPLP0, TOP2B, PMS1, ORMDL1, MCM7, AP4M1, TRAF7, TRIM32,
ASTN2, RAB8A, MIEF2, LIN37, BRPF3, STX7, SEPHS2, HEXIM2, ARHGAP19, KIF1B, PDP2, ZNF443, C19orf48P, AKTIP, NFATC2IP, KANK3, STT3A, ZBTB3, TMEM53, SRP19, ARMH1, KMT5A, ZNF669, FHIT, DNAJB5,
PXMP4, RTN4, GLCE, FYN, MRPL37, CYB5R5, SLC46A3, POLR3A, LINC02210-CRHR1, GOLPH3L, ZNF823, ANAPC15, ZSWIM3, ACOT8, CREBRF, DNAJC14, CAND1, HACL1, BTD, ABHD2, TMEM161A, LMBR1L, CCNG1, PEF1, FBXO8,
CEP44, DDX49, COPE, CHCHD2, RUMY3, PANK2, PAF1, SLC25A19, INIP, FLAD1, DAZAP2, EIF5, BPGM, PAX9, WFS1, ZNF14, RNF20, GLCCI1, YPEL2, HSPA5, RNF6, ATP7B, ALG11, JUP, INPP5B,
ELMO2, PPP3CA, PLEKHH2, ATP5F1B, AZIN1, JPT1, PPP6R3, SLC39A3, ZNF430, CHAF1A, STARD3NL, PABPN1, TYW1B, ZNF555, MARCHF3, WBP11, C12orf60, ZNF211, ACYP1, TXNDC16, GPR137C, LTN1, GRK6, ZNF436, NGDN,
NBR1, MAF1, STX5, FAM222B, C22orf39, MATCAP1, ZNF709, YBX1, SPAG7, ISOC2, CANX, USP16, OXR1, MACO1, MPZL1, FICD, GATAD2A, STK11, TTLL5, ERG28, TSPAN15, NFE2L1, MRTFA, SRGAP2, RUMY1,
CDK5R2, PPFIBP1, TCP1, MRPL18, ZNF66, NCK1, ANP32A, FMN1, DCAF4, ENO1, ZNF440, KBTBD3, AASDHPPT, SRGAP2B, RUMY4, ZNF44, ZNF195, ZNF100, PRADC1, CCT7, ANP32E, MRPL28, ESR2, PCF11, PGD,
ASPH, CNTRL, CNNM2, MDC1, OXSR1, H2AZ2, MYH10, FANCF, VPS35, ZNF627, CCDC61, DROSHA, C5orf22, MTHFD1, STPG1, NIPAL3, ASPM, KDM4B, SLC41A1, NAXD, RNF13, IP6K1, SLC25A28, WDR81, WHAMM,
SMARCA2, TYW1, SBDS, SELENOI, ADGRF3, HEMK2, DPY19L3, PODNL1, DCAF15, PNN, DUSP10, RAB39A, PC, LAMTOR4, DCTN4, PLIN3, GUK1, MAML1, ME2, PRPF40A, ARL6IP6, HYKK, MPHOSPH8, OGDH, SMDT1,
RMI1, HNRNPK, PRKACA, RHOB, NSMCE1, ARL4A, TOM1, CHPF2, DEPP1, IFT27, DNAI3, GTPBP1, HINFP, DHCR7, HNRNPLL, DDX39A, MRPL34, ABHD8, BAZ1B, ZNF77, PKNOX1, RAB3A, ZSCAN20, HYCC1, PWWP2A,
PPP2R5E, LRP10, INCENP, AK2, MEX3C, ZNRF2, ROGDI, NUMB, CTTNBP2NL, CDH15, ZNF101, ZNF417, PLCL1, BCL2L1, GDI2, DYNLRB1, ZNF799, ZBED5, SHKBP1, ZDHHC24, ACTN3, ZNF92, RNF139, TOM1L2, DRC3,
HERC3, MROH1, COPZ1, ZBTB25, ZBTB1, SPSB3, GET3, MSANTD4, SP3, GTF2A2, SRGAP2C, RUMY2, SCAMP2, SUOX, UVRAG, USP20, C9orf78, ZNF138, DDX19B, AARS1, HNRNPA0, STAT3, FOXO3, MYH9, EHBP1,
TMEM60, PHTF2, RBP5, CLSTN3, ACTN1, KAT7, ZDHHC5, MON1B, DCAF7, RAB11B, MAP2K3, PAIP2B, HBP1, STARD7, RTRAF, ELF2, PCLAF, FAM117A, ENTPD7, ZNF143, PPM1K, FAM161A, MBIP, UBE2S, CBX8,
COQ7, GBF1, RBX1, EIF2B3, NUP62, IL4I1, ATF5, ZNF700, EIF1, PHF14, LAPTM4A, DMWD, OPA3, TNIP1, IVNS1ABP, DYRK1A, NEMP1, RFX1, ZNF367, DPP3, ATP6V0E2, HDAC11, NUBP1, RAB40B, MCM3,
NXPE3, MAST4, XPO1, DDX11, ABCB8, PADI2, BBS10, COQ8B, JARID2, EVI5L, ZDHHC13, SLFN5, MTFR1, AKAP8, TMEM170A, DNAJC27, COPS3, HS3ST3B1, TEN1, ACOX1, SETD5, TPCN1, DRC10, TMEM9, RAB5B,
KCTD7, TMX2, MED19, LENG1, NRXN2, LCMT1, PLCG1, HAPSTR1, ASF1B, GALNT18, NLK, RPS6KA5, DGLUCY, CCDC91, BNIP3L, ZRANB3, R3HDM1, ERV3-1-ZNF117, ERV3-1, HSPA1B, ZNF429, GPR158, COX8A, TESK2, SLC25A42,
MXD4, CNDP2, MLLT1, HTT, KAT6B, LUC7L2, STARD5, TANGO2, ARVCF, PER3, LRCH4, FBXO24, PTPN13, SKA2, PRR11, ZNF563, PSMB10, HESX1, APPL1, ID2, OS9, FUT8, TBC1D10B, MYL11, MCU,
HDAC4, ZNF91, RALGPS1, ORAI3, PFN4, FAM228B, LOC114841035, FKBP2, UBP1, SESN1, EEA1, KANSL2, ZNF775, FKBP5, RRAGC, ZNF687, MEGF9, PDIA6, MTRFR, RTTN, HNRNPC, PAFAH1B2, SHPK, CTNS, CNOT6L,
VIPR1, POLD2, TNRC6B, EPB41, ELAC2, SRSF4, MIIP, SPATC1L, PMF1-BGLAP, PMF1, EPS8L1, SLC35B1, ZNF714, FKBP3, GOLIM4, WDR89, PRR13, ING1, STIP1, CDC25A, PRDM11, NRL, DCAF11, GID4, ATPAF2,
DNM2, ZNF17, SELENOO, CEP152, MAP3K3, ZBTB7B, PIH1D1, UBE2C, SLC15A4, RAB40C, ZNF670, EPHB3, SPRY1, ANO10, PCYOX1L, PRPF8, MED25, TLE4, ZNF253, G3BP1, LSM4, NKX3-2, TSEN54, CASKIN2, CIC,
OTX1, ZNF718, EIF2AK3, HRAS, NDUFA12, EIF4EBP3, ERCC1, TRIM45, DTX4, HDGFL2, SLC39A1, CREB3L4, KDM4A, PPM1A, POLRMT, ZBTB20, AP5Z1, EPHA7, TMCC2, TPRG1L, CHCHD3, CERS6, PGK1, VAMP1, C9orf85,
ABHD17B, GPR137, BAD, MIGA2, TM2D2, ADAM9, ZFP36L1, KHDC4, SAMTOR, SUGP2, ARMC6, RABGGTA, ING3, ATP6AP1, NMT1, DCAKD, PHF20, MZF1, CSE1L, CTPS1, ZBTB8B, ENSA, ZNF107, ACTR1A, OSBP,
EIF4A2, YARS1, S100PBP, RBMX, ITSN1, CRYZL1, ERICH1, PPP1R7, PASK, NFIA, SLC27A1, COX6B1, ABCA7, SLC25A25, NAIF1, GLIPR1L2, PNPLA8, DRC12, TRIM9, GBA1, PRMT1, MAMSTR, HMGN3, LETM2, SPPL3,
SH2D3C, ZNF680, ZNF726, HPCAL4, PPP1R15A, ARL5C, CHD2, SNX32, SP2, PPP2R5A, NONO, KHSRP, ZNF442, SP1, CGRRF1, ATP5F1E, AP2A1, PTBP1, KLHL25, GNAZ, CDKN1B, IVD, SIN3A, RBL2, EIF2B2,
COX14, CNOT3, CAMTA1, KIAA0513, HNRNPA1, CBX5, NACA, CBLB, UPRT, FAM76B, CEP57, CD63, MBNL2, AIP, BCAS3, RNF5, AGPAT1, ATP6AP2, RBM15, AKAP13, UBTD1, MMS19, MAP3K9, ACTR1B, HIP1,
YWHAZ, ZDHHC9, ZNF875, PJA2, TMTC4, GNA12, KMT5C, IL6ST, SWSAP1, MTHFD2, RGMB, STIL, COPG2, ZNF613, OTUD5, PPM1B, FAM76A, SLF2, RMI2, ARRDC3, LCORL, WASF3, SNRNP25, POLR3K, SORT1,
AMER1, KDM6A, DNAAF8, ANKS3, H2AJ, TMBIM6, MYH14, ABT1, SLC4A7, TUBG1, RETREG3, RPS6KB2, HNRNPL, MLH1, EPM2AIP1, SUFU, ZNF200, GLRA3, PI4K2A, TSHZ1, RELCH, PIGN, DLL4, VCP, KATNAL2,
PPP2R1A, C10orf143, HSPA2, MAN1A1, UBFD1, EARS2, ANKHD1-EIF4EBP3, ANKHD1, ARAF, PRKD2, TSPAN4, POLR2L, IBA57, CEBPG, OTULINL, PPFIA3, C19orf73, ZBTB18, PPP5C, CYP2R1, IGSF9B, TLE1, MSMO1, ENPP5, RAPGEF2,
LYPLAL1, LENG9, BAHCC1, YJU2B, MEIS1, MIA3, PRKCSH, ODAD3, CFAP20, C12orf57, C3orf18, MAP3K14, MAP3K13, KAT5, MECP2, HES1, TIAM1, LOC150051, ZNF587, COPS7A, OSBPL3, ZNF552, PITX2, RANGRF, MAP3K11,
ZNF418, MEF2D, C19orf25, IRF8, BRD2, ZNF789, NUDC, SUZ12, ZNF441, WDR45, GLS, RNF4, ZNF738, CDK16, CD320, EDA, DMBX1, SSR4, IDH3G, RFT1, VBP1, INPP5A, PARP2, DCTN3, ONECUT2,
KSR2, RND1, TBC1D10A, GOT1, AVPI1, CLCN3, ZNF93, PLCXD1, MARCHF2, SFR1, INHBE, DENND2C, MEIS2, F11R, TGIF1, MAF, GTPBP6, MPRIP, SAXO6, TMEM91, B9D2, RBSN, HAUS7, HMG20B, TRIM35,
PTK2B, APOLD1, WDR6, USP14, BTBD10, PXMP2, POLE, NISCH, GFM1, MOSPD3, PDE4A, SMAD2, WASF2, SARS2, MRPS12, ZNF141, S100A16, ZNF622, SUN2, IL11RA, TUBGCP6, STAT2, BMP6, TRAPPC6A, BLOC1S3,
CCDC102A, SETD3, CCNK, AFF4, ZNF254, MSTO1, ITGB1BP1, CPSF3, NEK7, RHBDD1, GUCY1B1, ICE1, LMO4, FBXL19, TLCD3B, ZFAND6, SIRT4, ZNF595, NFYC, EIF3D, NOVA1, GSK3A, ADAD2, ZNF630, RFX3
